# pancreatic PP cell fate commitment (GO:0003329)

Organism: Mus musculus
Source: miEAA, GO Annotations indirect mature

microRNAs (9):
mmu-miR-101a-3p, mmu-miR-15a-5p, mmu-miR-17-5p, mmu-miR-19b-3p, mmu-miR-24-3p, mmu-miR-30b-5p, mmu-miR-34b-5p, mmu-miR-369-3p, mmu-miR-374b-5p
